# meis1

Organism: Homo sapiens
Source: Harmonizome dataset GeneRIF Biological Term Annotations
Set type: biological term
Association: gene-biological term associations from literature-supported statements describing functions of genes
Measurement: association by literature curation

Meis homeobox 1. Homeobox genes, of which the most well-characterized category is represented by the HOX genes, play a crucial role in normal development. In addition, several homeoproteins are involved in neoplasia. This gene encodes a homeobox protein belonging to the TALE ('three amino acid loop extension') family of homeodomain-containing proteins. [provided by RefSeq, Jul 2008] (NCBI Entrez Gene Database, 4211)

Genes (31):
BRAF, BTBD9, CREB1, CYBB, DNM3, ELF1, GSK3A, GSK3B, HOXA10, HOXA4, HOXA7, HOXA9, HOXB3, HOXB4, KMT2A, MAP2K5, MEIS1, MEIS2, MIR196B, MIR204, NSD1, NUP98, PBX1, PBX2, PBX3,
PKNOX1, PTPRD, SKOR1, SOX3, TFAP2A, TOX3
